Otolemur garnettii: curated Gene Ontology annotations (part 1 of 2)
Source: UniProt-GOA
Evidence codes: ISS sequence or structural similarity

BAX complex (cellular component, GO:0097144)
- BAX (Apoptosis regulator BAX): part of, ISS

Bcl-2 family protein complex (cellular component, GO:0097136)
- BAX: part of, ISS

FAR/SIP/STRIPAK complex (cellular component, GO:0090443)
- CTTNBP2 (Cortactin-binding protein 2): part of, ISS

Golgi membrane (cellular component, GO:0000139)
- PI4KB (Phosphatidylinositol 4-kinase beta): located in, ISS

T-tubule (cellular component, GO:0030315)
- H0XKK2 (Calpain-3): located in, ISS

Z disc (cellular component, GO:0030018)
- H0XKK2: located in, ISS

adherens junction (cellular component, GO:0005912)
- CDH2 (Cadherin-2): located in, ISS

alveolar lamellar body (cellular component, GO:0097208)
- NAPSA (Napsin-A): located in, ISS

anchoring junction (cellular component, GO:0070161)
- CDH2: located in, ISS

apical part of cell (cellular component, GO:0045177)
- H0WQU6 (Dipeptidase): located in, ISS

apical plasma membrane (cellular component, GO:0016324)
- CFTR (Cystic fibrosis transmembrane conductance regulator): located in, ISS

axon (cellular component, GO:0030424)
- CDH2: located in, ISS

basolateral plasma membrane (cellular component, GO:0016323)
- H0WN28 (Major facilitator superfamily (MFS) profile domain-containing protein): located in, ISS

blood microparticle (cellular component, GO:0072562)
- H0XU04 (Transforming growth factor beta): located in, ISS

calcineurin complex (cellular component, GO:0005955)
- PPP3CB (Serine/threonine-protein phosphatase): part of, ISS

caveola (cellular component, GO:0005901)
- CAV1 (Caveolin-1): located in, ISS
- CAV2 (Caveolin-2): located in, ISS PMID:15703204

cell body (cellular component, GO:0044297)
- ACTA1 (Actin alpha 1, skeletal muscle): located in, ISS (part of mesenchymal stem cell)
- ACTA2 (Actin alpha 2, smooth muscle): located in, ISS (part of mesenchymal stem cell)
- ACTC1 (Actin alpha cardiac muscle 1): located in, ISS (part of mesenchymal stem cell)
- ACTG2 (Actin gamma 2, smooth muscle): located in, ISS (part of mesenchymal stem cell)

cell junction (cellular component, GO:0030054)
- CDH2: located in, ISS

cell surface (cellular component, GO:0009986)
- H0WG79 (Vascular permeability factor): located in, ISS
- H0XU04: located in, ISS
- CDH2: located in, ISS
- H0WU05 (Bone morphogenetic protein 2): located in, ISS

cell-cell contact zone (cellular component, GO:0044291)
- FLCN (Folliculin): colocalizes with, ISS

cell-cell junction (cellular component, GO:0005911)
- CDH2: located in, ISS

chromatin (cellular component, GO:0000785)
- HMGB2 (High mobility group protein B2): located in, ISS

cis-Golgi network (cellular component, GO:0005801)
- ANGEL1 (RNA 2',3'-cyclic phosphatase ANGEL1): located in, ISS

cyclin-dependent protein kinase holoenzyme complex (cellular component, GO:0000307)
- CCND1 (Cyclin D1): part of, ISS

cytoplasm (cellular component, GO:0005737)
- ACTA1: located in, ISS (part of mesenchymal stem cell)
- H0WG79: located in, ISS
- H0XU04: located in, ISS
- H0XR63 (UDENN FNIP1/2-type domain-containing protein): located in, ISS
- CAV1: located in, ISS
- FLCN: located in, ISS
- KATNAL1 (Katanin p60 ATPase-containing subunit A-like 1): located in, ISS
- LOC100956985 (Eukaryotic translation initiation factor 4E): located in, ISS
- ACTA2: located in, ISS (part of mesenchymal stem cell)
- TNFAIP8L2 (Tumor necrosis factor alpha-induced protein 8-like protein 2): located in, ISS
- HMGB2: located in, ISS
- EIF4G1 (Eukaryotic translation initiation factor 4 gamma 1): located in, ISS
- SEPTIN8 (Septin-8): located in, ISS
- ACTC1: located in, ISS (part of mesenchymal stem cell)
- ACTG2: located in, ISS (part of mesenchymal stem cell)
- TES (Testin): located in, ISS
- STK4 (Serine/threonine-protein kinase 4): located in, ISS
- H0XKK2: located in, ISS
- SETD3 (Actin-histidine N-methyltransferase): located in, ISS
- ARHGEF15 (DH domain-containing protein): located in, ISS
- EIF2S1 (Eukaryotic translation initiation factor 2 subunit 1): located in, ISS
- TFE3 (BHLH domain-containing protein): located in, ISS
- GAS6 (Growth arrest-specific protein 6): located in, ISS

cytoskeleton (cellular component, GO:0005856)
- ACTG1 (Actin gamma 1): located in, ISS
- ACTB (Actin, cytoplasmic 1): located in, ISS

cytosol (cellular component, GO:0005829)
- EIF4EBP1 (Eukaryotic translation initiation factor 4E binding protein 1): located in, ISS
- ANGEL1: located in, ISS
- H0XKK2: located in, ISS
- BAX: located in, ISS

dendrite (cellular component, GO:0030425)
- ARHGEF15: located in, ISS

dendritic spine (cellular component, GO:0043197)
- CTTNBP2: located in, ISS

dense body (cellular component, GO:0097433)
- ACTG1: located in, ISS
- ACTB: located in, ISS

desmosome (cellular component, GO:0030057)
- CDH2: located in, ISS

early endosome (cellular component, GO:0005769)
- CFTR: located in, ISS

early endosome membrane (cellular component, GO:0031901)
- CFTR: located in, ISS

endoplasmic reticulum (cellular component, GO:0005783)
- ANGEL1: located in, ISS

endoplasmic reticulum membrane (cellular component, GO:0005789)
- CFTR: located in, ISS
- CANX (Calnexin): located in, ISS
- BAX: located in, ISS

endosome (cellular component, GO:0005768)
- CAV1: located in, ISS

extracellular matrix (cellular component, GO:0031012)
- TGFB3 (Transforming growth factor beta): located in, ISS

extracellular region (cellular component, GO:0005576)
- CKB (Creatine kinase B-type): located in, ISS
- H0WG79: located in, ISS
- H0XU04: located in, ISS
- APOC2 (Apolipoprotein C-II): located in, ISS
- WNT2 (Protein Wnt-2): located in, ISS
- HMGB2: located in, ISS
- NAPSA: located in, ISS
- APOC1 (Apolipoprotein C-I): located in, ISS
- H0XD33 (acid phosphatase): located in, ISS (part of cerebrospinal fluid; part of blood serum; part of seminal fluid)
- GAS6: located in, ISS
- CKM (Creatine kinase M-type): located in, ISS

filopodium (cellular component, GO:0030175)
- ACTA1: located in, ISS (part of mesenchymal stem cell)
- ACTA2: located in, ISS (part of mesenchymal stem cell)
- ACTC1: located in, ISS (part of mesenchymal stem cell)
- ACTG2: located in, ISS (part of mesenchymal stem cell)

focal adhesion (cellular component, GO:0005925)
- ACTG1: located in, ISS
- H0WTE2 (Myosin-9): colocalizes with, ISS
- ACTB: located in, ISS

intercalated disc (cellular component, GO:0014704)
- CDH2: located in, ISS

lamellipodium (cellular component, GO:0030027)
- ACTA1: located in, ISS (part of mesenchymal stem cell)
- ACTA2: located in, ISS (part of mesenchymal stem cell)
- ACTC1: located in, ISS (part of mesenchymal stem cell)
- ACTG2: located in, ISS (part of mesenchymal stem cell)

lysosome (cellular component, GO:0005764)
- TNFAIP8L2: located in, ISS
- NAPSA: located in, ISS

membrane (cellular component, GO:0016020)
- GNAQ (Guanine nucleotide-binding protein subunit alpha): located in, ISS (part of retina; part of pineal body)
- GNAT1 (G protein subunit alpha transducin 1): located in, ISS (part of pinealocyte; part of pineal body)
- CFTR: located in, ISS
- H0WHJ1 (Retinoid isomerohydrolase): located in, ISS
- H0WPB6 (TGF-beta receptor type-1): located in, ISS
- GNA11 (Guanine nucleotide-binding protein subunit alpha): located in, ISS (part of retina; part of pineal body)

membrane raft (cellular component, GO:0045121)
- CAV1: located in, ISS

microtubule (cellular component, GO:0005874)
- KATNAL1: located in, ISS

midbody (cellular component, GO:0030496)
- FLCN: colocalizes with, ISS

mitochondrial inner membrane (cellular component, GO:0005743)
- MT-CYB (Cytochrome b): located in, ISS

mitochondrial large ribosomal subunit (cellular component, GO:0005762)
- MRPL23 (Large ribosomal subunit protein uL23m): part of, ISS

mitochondrial permeability transition pore complex (cellular component, GO:0005757)
- BAX: part of, ISS

mitochondrion (cellular component, GO:0005739)
- MRPL9 (Large ribosomal subunit protein bL9m): located in, ISS
- MRPL23: located in, ISS
- BAX: located in, ISS

myofibril (cellular component, GO:0030016)
- H0XKK2: located in, ISS

myosin filament (cellular component, GO:0032982)
- ACTG2: located in, ISS

nucleus (cellular component, GO:0005634)
- H0XU04: located in, ISS
- FLCN: located in, ISS
- ACTR6 (Actin-related protein 6): located in, ISS
- H0XGN0 (Prospero domain-containing protein): located in, ISS
- CCND1: located in, ISS
- CFTR: located in, ISS
- TNFAIP8L2: located in, ISS
- HMGB2: located in, ISS
- H0X9H2 (Multiple epidermal growth factor-like domains protein 8): located in, ISS (part of fibroblast)
- PPARGC1A (Peroxisome proliferator-activated receptor gamma coactivator 1-alpha): located in, ISS
- NRF1 (Nuclear respiratory factor 1 NLS/DNA-binding dimerisation domain-containing protein): located in, ISS
- ANGEL1: located in, ISS
- STK4: located in, ISS
- H0XKK2: located in, ISS
- SETD3: located in, ISS
- BAX: located in, ISS
- TFE3: located in, ISS
- H0WTQ9 (Phosphodiesterase): located in, ISS

perinuclear region of cytoplasm (cellular component, GO:0048471)
- LOC100956985: located in, ISS
- KCNS1 (Delayed-rectifier potassium channel regulatory subunit KCNS1): located in, ISS
- ANGEL1: located in, ISS
- CAV2: located in, ISS PMID:18081315
- AANAT (Serotonin N-acetyltransferase): located in, ISS
- H0WTQ9: located in, ISS

photoreceptor outer segment (cellular component, GO:0001750)
- GNAQ: located in, ISS (part of retina)
- GNA11: located in, ISS (part of retina)

pi-body (cellular component, GO:0071546)
- ASZ1 (Ankyrin repeat, SAM and basic leucine zipper domain-containing protein 1): located in, ISS

plasma membrane (cellular component, GO:0005886)
- H0WQU6: located in, ISS
- H0X9H1 (Protein kinase C): located in, ISS
- CAV1: located in, ISS
- CDH2: located in, ISS
- FLCN: located in, ISS
- ACTG1: located in, ISS
- CFTR: located in, ISS
- IGF1R (Tyrosine-protein kinase receptor): located in, ISS
- KCNS1: located in, ISS
- H0XKK2: located in, ISS
- H0XD33: located in, ISS (part of growth cone; part of spinal cord; part of sensory neuron of dorsal root ganglion; part of pain receptor cell)
- ACTB: located in, ISS
- H0WN28: located in, ISS
- H0WTQ9: located in, ISS

plasma membrane raft (cellular component, GO:0044853)
- CAV2: located in, ISS PMID:15569306

pore complex (cellular component, GO:0046930)
- BAX: part of, ISS

presynapse (cellular component, GO:0098793)
- SEPTIN8: located in, ISS; part of, ISS

protein-containing complex (cellular component, GO:0032991)
- H0XKK2: part of, ISS
- PPIB (Peptidyl-prolyl cis-trans isomerase): part of, ISS

recycling endosome membrane (cellular component, GO:0055038)
- CFTR: located in, ISS

ripoptosome (cellular component, GO:0097342)
- H0XF51 (FAS-associated death domain protein): part of, ISS
- H0WWE6 (Receptor-interacting serine/threonine-protein kinase 1): part of, ISS

secretory granule (cellular component, GO:0030141)
- H0WG79: located in, ISS

spindle (cellular component, GO:0005819)
- KATNAL1: located in, ISS

spindle pole (cellular component, GO:0000922)
- KATNAL1: located in, ISS

synapse (cellular component, GO:0045202)
- SEPTIN8: located in, ISS

vesicle membrane (cellular component, GO:0012506)
- H0XD33: located in, ISS (part of growth cone; part of spinal cord; part of sensory neuron of dorsal root ganglion; part of pain receptor cell)

voltage-gated potassium channel complex (cellular component, GO:0008076)
- KCNS1: part of, ISS

ATP biosynthetic process (biological process, GO:0006754)
- H0XU04: involved in, ISS

B cell apoptotic process (biological process, GO:0001783)
- BAX: involved in, ISS

B cell chemotaxis (biological process, GO:0035754)
- GAS6: involved in, ISS

BMP signaling pathway (biological process, GO:0030509)
- H0X9H2: involved in, ISS (results in morphogenesis of ophthalmic nerve)
- H0WU05: involved in, ISS

DNA damage response (biological process, GO:0006974)
- CCND1: involved in, ISS

DNA geometric change (biological process, GO:0032392)
- HMGB2: involved in, ISS

DNA topological change (biological process, GO:0006265)
- HMGB2: involved in, ISS

G protein-coupled acetylcholine receptor signaling pathway (biological process, GO:0007213)
- CHRM1 (Muscarinic acetylcholine receptor): involved in, ISS (occurs in pinealocyte)
- GNAQ: involved in, ISS (occurs in pinealocyte)
- GNA11: involved in, ISS (occurs in pinealocyte)

G1/S transition of mitotic cell cycle (biological process, GO:0000082)
- CCND1: involved in, ISS

N-terminal protein amino acid acetylation (biological process, GO:0006474)
- AANAT: involved in, ISS

T cell apoptotic process (biological process, GO:0070231)
- H0WWE6: involved in, ISS

T cell costimulation (biological process, GO:0031295)
- CAV1: involved in, ISS

T cell differentiation in thymus (biological process, GO:0033077)
- H0XF51: involved in, ISS

T cell homeostasis (biological process, GO:0043029)
- H0XF51: involved in, ISS

absorption of visible light (biological process, GO:0016038)
- RHO (Rhodopsin): involved in, ISS

actin filament organization (biological process, GO:0007015)
- SETD3: involved in, ISS

activation of protein kinase B activity (biological process, GO:0032148)
- GAS6: involved in, ISS

activin receptor signaling pathway (biological process, GO:0032924)
- H0WPB6: involved in, ISS

adenosine metabolic process (biological process, GO:0046085)
- H0XD33: involved in, ISS

alpha-ketoglutarate transport (biological process, GO:0015742)
- H0WN28: involved in, ISS

amyloid fibril formation (biological process, GO:1990000)
- H0WWE6: involved in, ISS (happens during necroptotic process)

angiogenesis (biological process, GO:0001525)
- H0WG79: involved in, ISS

antibiotic metabolic process (biological process, GO:0016999)
- H0WQU6: involved in, ISS

apoptotic cell clearance (biological process, GO:0043277)
- GAS6: involved in, ISS

apoptotic mitochondrial changes (biological process, GO:0008637)
- BAX: involved in, ISS

apoptotic process (biological process, GO:0006915)
- H0XF51: involved in, ISS
- H0WWE6: involved in, ISS
- STK4: involved in, ISS

apoptotic signaling pathway (biological process, GO:0097190)
- BAX: involved in, ISS

atrioventricular valve formation (biological process, GO:0003190)
- OLFM1 (Olfactomedin-like domain-containing protein): involved in, ISS

bicarbonate transport (biological process, GO:0015701)
- CFTR: involved in, ISS

cGMP catabolic process (biological process, GO:0046069)
- H0WTQ9: involved in, ISS

calcineurin-mediated signaling (biological process, GO:0097720)
- PPP3CB: involved in, ISS

cardiac epithelial to mesenchymal transition (biological process, GO:0060317)
- H0WU05: involved in, ISS
- H0WPB6: involved in, ISS
- OLFM1: involved in, ISS

cardiocyte differentiation (biological process, GO:0035051)
- H0WU05: involved in, ISS

caveola assembly (biological process, GO:0070836)
- CAV2: involved in, ISS PMID:12633858

cell migration (biological process, GO:0016477)
- H0WPJ7 (Aminopeptidase): involved in, ISS

cell migration involved in sprouting angiogenesis (biological process, GO:0002042)
- H0WG79: involved in, ISS

cell population proliferation (biological process, GO:0008283)
- H0WPJ7: involved in, ISS

cell-cell adhesion (biological process, GO:0098609)
- CDH2: involved in, ISS

cell-cell adhesion mediated by cadherin (biological process, GO:0044331)
- CDH2: involved in, ISS

cell-cell junction assembly (biological process, GO:0007043)
- CDH2: involved in, ISS
- FLCN: involved in, ISS

cell-cell junction organization (biological process, GO:0045216)
- H0XU04: involved in, ISS
- TGFB3: involved in, ISS

cellular response to cAMP (biological process, GO:0071320)
- CFTR: involved in, ISS
- AANAT: involved in, ISS

cellular response to cGMP (biological process, GO:0071321)
- H0WTQ9: involved in, ISS

cellular response to forskolin (biological process, GO:1904322)
- CFTR: involved in, ISS

cellular response to glucose stimulus (biological process, GO:0071333)
- GAS6: involved in, ISS

cellular response to granulocyte macrophage colony-stimulating factor stimulus (biological process, GO:0097011)
- H0WTQ9: involved in, ISS

cellular response to hypoxia (biological process, GO:0071456)
- H0WG79: involved in, ISS

cellular response to interferon-alpha (biological process, GO:0035457)
- GAS6: involved in, ISS

cellular response to macrophage colony-stimulating factor stimulus (biological process, GO:0036006)
- H0WTQ9: involved in, ISS

cellular response to oxidative stress (biological process, GO:0034599)
- PPARGC1A: involved in, ISS

cellular response to transforming growth factor beta stimulus (biological process, GO:0071560)
- H0XU04: involved in, ISS

cellular response to vitamin K (biological process, GO:0071307)
- GAS6: involved in, ISS

cellular response to xenobiotic stimulus (biological process, GO:0071466)
- GAS6: involved in, ISS

chloride transmembrane transport (biological process, GO:1902476)
- CFTR: involved in, ISS

chondrocyte development (biological process, GO:0002063)
- BMPR1B (Serine/threonine-protein kinase receptor): involved in, ISS

chondrocyte differentiation (biological process, GO:0002062)
- H0XU04: involved in, ISS

circadian rhythm (biological process, GO:0007623)
- AANAT: involved in, ISS

circulatory system development (biological process, GO:0072359)
- CRB2 (Crumbs cell polarity complex component 2): involved in, ISS (happens during gastrulation)

defense response to Gram-negative bacterium (biological process, GO:0050829)
- HMGB2: involved in, ISS

defense response to Gram-positive bacterium (biological process, GO:0050830)
- HMGB2: involved in, ISS

detection of hypoxia (biological process, GO:0070483)
- TGFB3: involved in, ISS

determination of digestive tract left/right asymmetry (biological process, GO:0071907)
- H0X9H2: involved in, ISS

determination of heart left/right asymmetry (biological process, GO:0061371)
- H0X9H2: involved in, ISS

embryonic heart tube left/right pattern formation (biological process, GO:0060971)
- H0X9H2: involved in, ISS

embryonic heart tube morphogenesis (biological process, GO:0003143)
- H0X9H2: involved in, ISS

embryonic limb morphogenesis (biological process, GO:0030326)
- H0X9H2: involved in, ISS

embryonic skeletal system morphogenesis (biological process, GO:0048704)
- H0X9H2: involved in, ISS

endochondral bone morphogenesis (biological process, GO:0060350)
- H0WX01 (Bone morphogenetic protein receptor type-2): involved in, ISS
- BMPR1B: involved in, ISS

endoplasmic reticulum organization (biological process, GO:0007029)
- CAV2: involved in, ISS

endothelial cell activation (biological process, GO:0042118)
- H0WPB6: involved in, ISS

endothelial cell chemotaxis (biological process, GO:0035767)
- H0WG79: involved in, ISS

energy homeostasis (biological process, GO:0097009)
- FLCN: involved in, ISS
- PPARGC1A: involved in, ISS

entrainment of circadian clock (biological process, GO:0009649)
- CHRM1: involved in, ISS (occurs in pinealocyte)
- GNAQ: involved in, ISS (occurs in pinealocyte)
- GNA11: involved in, ISS (occurs in pinealocyte)

epithelial to mesenchymal transition (biological process, GO:0001837)
- H0WU05: involved in, ISS

establishment or maintenance of transmembrane electrochemical gradient (biological process, GO:0010248)
- BAX: involved in, ISS

extracellular matrix assembly (biological process, GO:0085029)
- H0XU04: involved in, ISS
- GAS6: involved in, ISS

extrinsic apoptotic signaling pathway (biological process, GO:0097191)
- H0XU04: involved in, ISS
- MLLT11 (Protein AF1q): involved in, ISS

face morphogenesis (biological process, GO:0060325)
- TGFB3: involved in, ISS

fasciculation of sensory neuron axon (biological process, GO:0097155)
- H0X9H2: involved in, ISS (occurs in ophthalmic vein)

fusion of virus membrane with host plasma membrane (biological process, GO:0019064)
- GAS6: involved in, ISS in interaction with taxon 10245

glial cell differentiation (biological process, GO:0010001)
- CDH2: involved in, ISS

heart development (biological process, GO:0007507)
- H0WU05: involved in, ISS
- H0WPB6: involved in, ISS

heart induction (biological process, GO:0003129)
- H0WU05: involved in, ISS

hematopoietic progenitor cell differentiation (biological process, GO:0002244)
- H0XU04: involved in, ISS

hematopoietic stem cell migration to bone marrow (biological process, GO:0097241)
- GAS6: involved in, ISS

hemopoiesis (biological process, GO:0030097)
- FLCN: involved in, ISS

hippo signaling (biological process, GO:0035329)
- STK4: involved in, ISS

homocysteine metabolic process (biological process, GO:0050667)
- H0WQU6: involved in, ISS

hyaluronan catabolic process (biological process, GO:0030214)
- H0XU04: involved in, ISS

in utero embryonic development (biological process, GO:0001701)
- FLCN: involved in, ISS

inflammatory response to antigenic stimulus (biological process, GO:0002437)
- HMGB2: involved in, ISS

inner ear development (biological process, GO:0048839)
- PI4KB: involved in, ISS

intracellular pH elevation (biological process, GO:0051454)
- CFTR: involved in, ISS

intracellular signal transduction (biological process, GO:0035556)
- FLCN: involved in, ISS
- H0WPB6: involved in, ISS

intrinsic apoptotic signaling pathway (biological process, GO:0097193)
- MLLT11: involved in, ISS
- BAX: involved in, ISS

intrinsic apoptotic signaling pathway in response to DNA damage (biological process, GO:0008630)
- H0XR63: involved in, ISS
- BAX: involved in, ISS

left/right pattern formation (biological process, GO:0060972)
- H0X9H2: involved in, ISS (happens during embryo development)

lung vasculature development (biological process, GO:0060426)
- H0WU05: involved in, ISS

lymph node development (biological process, GO:0048535)
- H0XF51: involved in, ISS

macrophage differentiation (biological process, GO:0030225)
- H0WG79: involved in, ISS

maintenance of epithelial cell apical/basal polarity (biological process, GO:0045199)
- CRB2: involved in, ISS (occurs in germinal neuroepithelium)

male meiotic nuclear division (biological process, GO:0007140)
- ASZ1: involved in, ISS

melatonin biosynthetic process (biological process, GO:0030187)
- AANAT: involved in, ISS

membrane hyperpolarization (biological process, GO:0060081)
- CFTR: involved in, ISS

membrane protein proteolysis (biological process, GO:0033619)
- NAPSA: involved in, ISS

mesenchymal cell differentiation (biological process, GO:0048762)
- H0WU05: involved in, ISS
- H0WPB6: involved in, ISS

mesenchyme migration (biological process, GO:0090131)
- ACTA1: involved in, ISS
- ACTA2: involved in, ISS
- ACTC1: involved in, ISS
- ACTG2: involved in, ISS

mesoderm formation (biological process, GO:0001707)
- CRB2: involved in, ISS

microtubule severing (biological process, GO:0051013)
- KATNAL1: involved in, ISS

mitochondrial fragmentation involved in apoptotic process (biological process, GO:0043653)
- BAX: involved in, ISS

mitochondrial fusion (biological process, GO:0008053)
- BAX: involved in, ISS

mitochondrion organization (biological process, GO:0007005)
- CAV2: involved in, ISS

mitotic G1 DNA damage checkpoint signaling (biological process, GO:0031571)
- CCND1: involved in, ISS

monocyte differentiation (biological process, GO:0030224)
- H0WG79: involved in, ISS

multicellular organismal-level water homeostasis (biological process, GO:0050891)
- CFTR: involved in, ISS

necroptotic process (biological process, GO:0070266)
- H0WWE6: involved in, ISS
- H0WNM1 (Protein kinase domain-containing protein): involved in, ISS

necroptotic signaling pathway (biological process, GO:0097527)
- H0WWE6: involved in, ISS
- TNF (Tumor necrosis factor): involved in, ISS

negative regulation of DNA-templated transcription (biological process, GO:0045892)
- H0XU04: involved in, ISS
- H0XKK2: involved in, ISS
- H0WU05: involved in, ISS
- GAS6: involved in, ISS

negative regulation of ERK1 and ERK2 cascade (biological process, GO:0070373)
- FLCN: involved in, ISS

negative regulation of Rho protein signal transduction (biological process, GO:0035024)
- FLCN: involved in, ISS

negative regulation of TOR signaling (biological process, GO:0032007)
- FLCN: involved in, ISS

negative regulation of actin filament severing (biological process, GO:1903919)
- H0WTE2: involved in, ISS (has input UniProtKB:P13020)

negative regulation of activation-induced cell death of T cells (biological process, GO:0070236)
- H0XF51: involved in, ISS

negative regulation of adenylate cyclase-activating G protein-coupled receptor signaling pathway (biological process, GO:0106072)
- H0WTQ9: involved in, ISS

negative regulation of apoptotic process (biological process, GO:0043066)
- H0WG79: involved in, ISS
- H0XKK2: involved in, ISS

negative regulation of biomineral tissue development (biological process, GO:0070168)
- GAS6: involved in, ISS

negative regulation of blood vessel endothelial cell migration (biological process, GO:0043537)
- H0XU04: involved in, ISS

negative regulation of cardiac muscle cell differentiation (biological process, GO:2000726)
- H0WU05: involved in, ISS

negative regulation of cell cycle (biological process, GO:0045786)
- H0XU04: involved in, ISS
- H0WU05: involved in, ISS

negative regulation of cell growth (biological process, GO:0030308)
- H0XU04: involved in, ISS

negative regulation of cell migration (biological process, GO:0030336)
- H0WQU6: involved in, ISS

negative regulation of cell population proliferation (biological process, GO:0008285)
- H0XU04: involved in, ISS
- TGFB3: involved in, ISS
- TES: involved in, ISS
- H0WU05: involved in, ISS

negative regulation of cell proliferation involved in kidney development (biological process, GO:1901723)
- FLCN: involved in, ISS

negative regulation of cell-cell adhesion mediated by cadherin (biological process, GO:2000048)
- H0XU04: involved in, ISS

negative regulation of chondrocyte proliferation (biological process, GO:1902731)
- BMPR1B: involved in, ISS

negative regulation of dendritic cell apoptotic process (biological process, GO:2000669)
- GAS6: involved in, ISS

negative regulation of endothelial cell apoptotic process (biological process, GO:2000352)
- GAS6: involved in, ISS

negative regulation of endothelial cell proliferation (biological process, GO:0001937)
- CAV2: involved in, ISS

negative regulation of epithelial cell proliferation (biological process, GO:0050680)
- H0XU04: involved in, ISS

negative regulation of fat cell differentiation (biological process, GO:0045599)
- H0XU04: involved in, ISS

negative regulation of fibroblast apoptotic process (biological process, GO:2000270)
- GAS6: involved in, ISS

negative regulation of gene expression (biological process, GO:0010629)
- H0XU04: involved in, ISS
- HMGB2: involved in, ISS
- OLFM1: involved in, ISS

negative regulation of hyaluronan biosynthetic process (biological process, GO:1900126)
- H0XU04: involved in, ISS

negative regulation of interleukin-1 production (biological process, GO:0032692)
- GAS6: involved in, ISS

negative regulation of interleukin-6 production (biological process, GO:0032715)
- GAS6: involved in, ISS

negative regulation of macrophage cytokine production (biological process, GO:0010936)
- H0XU04: involved in, ISS
- TGFB3: involved in, ISS

negative regulation of myoblast differentiation (biological process, GO:0045662)
- H0XU04: involved in, ISS

negative regulation of myoblast proliferation (biological process, GO:2000818)
- MSTN (Growth/differentiation factor 8): involved in, ISS

negative regulation of neuron apoptotic process (biological process, GO:0043524)
- PPARGC1A: involved in, ISS

negative regulation of oligodendrocyte apoptotic process (biological process, GO:1900142)
- GAS6: involved in, ISS

negative regulation of phosphatidylinositol 3-kinase/protein kinase B signal transduction (biological process, GO:0051898)
- FLCN: involved in, ISS

negative regulation of protein binding (biological process, GO:0032091)
- BAX: involved in, ISS

negative regulation of protein sumoylation (biological process, GO:0033234)
- H0XKK2: involved in, ISS

negative regulation of renal albumin absorption (biological process, GO:2000533)
- GAS6: involved in, ISS

negative regulation of satellite cell differentiation (biological process, GO:1902725)
- MSTN: involved in, ISS

negative regulation of skeletal muscle satellite cell proliferation (biological process, GO:1902723)
- MSTN: involved in, ISS

negative regulation of skeletal muscle tissue development (biological process, GO:0048642)
- H0XU04: involved in, ISS

negative regulation of synapse maturation (biological process, GO:2000297)
- ARHGEF15: involved in, ISS

negative regulation of transcription by RNA polymerase II (biological process, GO:0000122)
- H0XR63: involved in, ISS
- FLCN: involved in, ISS
- H0XXE4 (UDENN FNIP1/2-type domain-containing protein): involved in, ISS
- H0WU05: acts upstream of, ISS
- H0WTQ9: involved in, ISS
